SB-229482
Homo sapiens, Probes & Drugs

Targets (9):
- CSNK1A1 (casein kinase 1 alpha 1): inhibitor; biochemical pActivity 5.75
- PIP4K2C (phosphatidylinositol-5-phosphate 4-kinase type 2 gamma): inhibitor; biochemical pActivity 5.69
- CSNK1E (casein kinase 1 epsilon): inhibitor; biochemical pActivity 6.8
- CSNK1D (casein kinase 1 delta): inhibitor; biochemical pActivity 6.9
- MAPKAPK2 (MAPK activated protein kinase 2): inhibitor; biochemical pActivity 6.24
- MAPK9 (mitogen-activated protein kinase 9): inhibitor; biochemical pActivity 6.17
- MAPK10 (mitogen-activated protein kinase 10): inhibitor; biochemical pActivity 6.09
- MAPK14 (mitogen-activated protein kinase 14): inhibitor; biochemical pActivity 6.92
- NLK (nemo like kinase): inhibitor; biochemical pActivity 5.96
